Gene list: Atypical mycobacteriosis familial
Species: Homo sapiens
Database: Enrichr library Rare Diseases AutoRIF ARCHS4 Predictions
Set type: genes associated with a disease
Resource: https://amp.pharm.mssm.edu/geneshot/

Genes (200):
ZDHHC18, LYN, VASP, PSTPIP1, HLA-C, NPL, TNFRSF14, DOK3, ADA2, TYMP, LSP1, SIGLEC9, MGAT1, FPR2, MPEG1, RELT, ADGRE5, HCLS1, IL6R, DOCK2, SIGLEC5, ITGAX, CDC42SE1, TBXAS1, RAC2,
ABTB1, AKNA, ITGAM, AP5B1, SPI1, SIRPB2, SAMHD1, APOBR, SH3BP1, VNN2, ADGRE2, THEMIS2, SELPLG, CCDC88B, MAN2B1, TCIRG1, NINJ1, PARVG, ARHGAP4, CHST15, SMAP2, NLRC4, CSK, TNFAIP2, IL10RA,
PLCB2, MOB3A, LILRA6, FCGR2C, PTPN6, TLR8, GRK2, JAML, OSCAR, HK3, NCF1, TFEB, NCKAP1L, DOCK8, CD53, APOBEC3A, FMNL1, SHKBP1, IL17RA, GNAI2, STAT6, ARHGAP9, ICAM3, LILRA1, MCL1,
LCP1, SLC43A2, BCL3, APBB1IP, PLBD1, PIK3AP1, TREM1, NFAM1, LGALS9, STX11, ARHGAP25, SBNO2, PTPRC, WAS, ELF4, SECTM1, TLR1, RNF149, CD300LB, RHOG, ARHGAP30, COTL1, WIPF1, HLA-B, LILRB3,
NOD2, PLEKHO2, TRIM25, EHBP1L1, ADCY7, IRF1, TLR4, DPEP2, MYO1G, HRH2, ADAM8, LILRB1, EMILIN2, PTAFR, TNFRSF1B, TAP1, SQOR, CTSS, LILRA2, LITAF, SASH3, PIK3CD, FGR, IRF5, TNIP1,
ACSL1, VAV1, CSF2RB, GPSM3, PIK3R5, LAPTM5, PILRA, FPR1, LILRB2, TLR2, LRRC25, TGFB1, HLA-E, CCR1, RASSF5, GLT1D1, NADK, UNC93B1, CLEC4E, NLRC5, SLC15A3, ARRB2, SLC11A1, AOAH, RNF19B,
SIPA1, EVI2B, SIRPB1, CYTH4, NCF4, NCF1B, NBEAL2, HLA-A, CORO1A, TMEM127, P2RY13, RPS6KA1, ARAP1, EFHD2, GMIP, CFP, PRKCD, STXBP2, AQP9, GBP2, LCP2, ARHGAP45, NCF2, C5AR1, ARHGAP27,
MYO9B, MYD88, NCF1C, CASP4, SIGLEC14, CYTH1, MYO1F, VSIR, FCGR3A, PPP1R18, CD4, FGL2, FCN1, CLEC7A, HLA-DRB1, ALOX5, TLR6, RIN3, PPM1M, PTPRE, TAGAP, CYBB, MX2, IRF9, HCK
